Organism: Rattus norvegicus
Source: Rat Genome Database disease ontology annotations
Evidence codes: ISO sequence orthology

Genes annotated directly (1):
- Rab5if (RAB5 interacting factor): ISO from OMIM

Disease: craniofacial dysmorphism, skeletal anomalies, and impaired intellectual development syndrome 2
A craniofacial dysmorphism, skeletal anomalies, and mental retardation syndrome that is characterized by flat face, low-set ears, and cleft lip and palate, as well as costovertebral anomalies including bifid and fused ribs, vertebral segmentation defects, and scoliosis. Intellectual delay can be severe, with absent speech and that has material basis in homozygous mutation in the RAB5IF gene on chromosome 20q11.
Identifier: DOID:0081125
Synonyms: CFSMR2
Parent terms: is a craniofacial dysmorphism, skeletal anomalies, and mental retardation syndrome
